# ZNF491 (zinc finger protein 491)

Organism: Homo sapiens
Source: ChEA3 tissue library, retina
Content: genes co-expressed with the factor in samples of this tissue

Co-expressed genes (300):
ZNF253, ZNF737, RHOT1, TTC3, ZNF606, ZNF776, ZNF781, CECR2, HMGN1, VEZF1, ZFP30, ZNF260, NLK, LRRC37B, CEP95, ZNF24, GSE1, ZNF763, ZNF136, ZNF461, CCNG2, ZNF30, PIAS1, ZNF841, PIK3R1,
ZNF417, ZNF180, NRIP1, ZNF627, ZNF418, ZNF594, PRPSAP2, LHX4, ZNF181, ZNF134, OFD1, ZNF254, H3-3B, POLI, ZNF302, PCMTD2, ZNF211, ZFP1, ZNF420, KDM6A, ZNF83, ZNF112, ZNF227, ZNF160, RBM39,
RALGPS2, ZNF550, SLC12A6, ZNF607, ZNF154, ZNF404, DDX17, SPIN3, ZIK1, CCDC181, ZNF433, ZNF586, PAXBP1, ZNF708, ZNF780B, AC074141.3, CTC-523E23.9, CH17-258A22.4, KDM5B, UBXN7, ZNF397, NEXMIF, RP5-981L23.2, SRRM4, ZNF577,
ZNF649, RHBDL3, ZFP14, UBXN4, FAN1, CELF6, TARS3, ZNF790, KMT2E, ARID4A, ZNF326, ZNF334, RP4-669P10.19, YTHDC1, ZNF792, FAM161A, CHRNB4, ZNF671, EML1, JMY, GDPD1, TRIM9, MMD, PRKAR2B, ZMAT1,
ZNF350, ZNF614, TM2D3, ARK2C, SMIM13, PSIP1, ZNF709, SEMA6D, PPM1D, GPRASP3, OGA, PAFAH1B1, AGO4, NREP, ZBTB18, YPEL1, ZNF551, RELCH, WNK3, CERKL, ZSCAN29, DYRK1A, KDM3A, HSDL1, SKA2,
POLR3F, IGDCC4, TTLL7, TCP10L3, SCARB2, ZSCAN26, NHS, DPY19L3, ZNF536, CCP110, ZNF529, ZNF443, CTDSPL2, BRWD3, GPM6A, TFAMP1, SON, CARD8, CLASP2, NOL4, BRWD1, TLK2, RFPL3S, RCBTB1, EPB41L5,
PCDH19, ATRX, NINL, ZNF382, ARL6, VPS36, ZNF610, TRAPPC13P1, RBM6, ZMYM5, AF196972.4, PAK5, MBTD1, ZNF555, MSI2, MAP4K3, MATR3, ITSN1, RP11-437B10.1, RCOR3, ZNF146, INSM1, CXXC4, C9orf72, VN1R108P,
DNAAF9, GLCCI1, RBBP6, GTF2I, ZNF197, FAM219B, ZNF772, BCLAF1, MPPED2, CADM1, SUGP2, ZNF624, EIF4A2, GOLGA6L9, PPP1R21, TCAF1, ZNF329, SECISBP2, SUZ12P1, SLC40A1, INTS6L, ZNF337, C21orf91, ZNF507, ZNF43,
KMT5B, WSB1, ATOSA, SYNDIG1, DZIP3, AKAP7, ANP32A, ANKRD46, PDC, IREB2, CTC-523E23.10, MIS12, GPM6B, CLK1, CLK4, MEIS2, ARL5C, PAK3, SCML2P2, FAM184A, PEX1, PUM2, ZNF609, TMEM170A, ZNF175,
USP49, LTN1, ZNF569, MYT1, ZNF532, ZNF559-ZNF177, RRN3P1, SMIM17, CHD2, DLG3, SCN3B, GTF2IP4, EPC1, ZNF558, RP11-724O16.1, ZNF528, PRKACB, ZNF615, ZNF559, MAGOH2P, ZNF502, COIL, ZNF616, ZNF700, MORC3,
C2CD5, MYEF2, DDX5, LATS1, PDIK1L, SYTL4, CAPN7, RNMT, TCEAL7, TAOK1, USPL1, LAMTOR3, CILK1, ZIC3, COX20, ZBED5, LZTFL1, LRRC37BP1, GABPA, SS18L1, ZNF880, DACH1, GABPB1, KIZ, CNTNAP4,
IKZF5, GCNT1P1, TMX4, RALGPS1, SLC25A27, RP11-835E18.4, SCRN3, PPIG, GRAMD1C, RNF38, ZNF721, SPG11, NR1D2, ULK2, GPBP1, AZIN1, C17orf75, KIDINS220, BACH2, CDK5R1, NEUROD1, RPGR, ZKSCAN2, HELZ, CBX1
